GO term: extrinsic component of synaptic membrane
Species: Homo sapiens
Database: Gene Ontology annotations
Description: The component of the synaptic membrane consisting of gene products and protein complexes that are loosely bound to one of its surfaces, but not integrated into the hydrophobic region.
Identifier: GO:0099243
Parent terms: is a extrinsic component of plasma membrane; part of synaptic membrane
Child terms with annotated genes: extrinsic component of presynaptic membrane (9); extrinsic component of postsynaptic membrane (10)
Aspect: cellular component
Evidence codes: IEA electronic annotation

Genes annotated directly (1):
- SARM1 (sterile alpha and TIR motif containing 1): is active in, IEA

Further genes annotated to more specific terms (16):
C1QC, SNAP91, CRKL, DNAJC6, CNKSR2, FARP1, RNF10, PICALM, CTNNA2, VWC2, C1QA, AP2M1, FGF22, AP2B1, PPP1R9B, C1QB
